ATPA
Homo sapiens, Probes & Drugs

Targets (7):
- GRIA3 (glutamate ionotropic receptor AMPA type subunit 3): biochemical pActivity 5.0
- GRIA2 (glutamate ionotropic receptor AMPA type subunit 2): biochemical pActivity 5.0
- BLM (BLM RecQ like helicase): biochemical pActivity 8.6
- GRIA4 (glutamate ionotropic receptor AMPA type subunit 4): biochemical pActivity 5.0
- GRIA1 (glutamate ionotropic receptor AMPA type subunit 1): biochemical pActivity 5.0
- GRIK1 (glutamate ionotropic receptor kainate type subunit 1): agonist; biochemical pActivity 6.68
- NFO: biochemical pActivity 4.3
